ABCD1
Homo sapiens, Harmonizome dataset Pathway Commons Protein-Protein Interactions

ATP-binding cassette, sub-family D (ALD), member 1. The protein encoded by this gene is a member of the superfamily of ATP-binding cassette (ABC) transporters. ABC proteins transport various molecules across extra- and intra-cellular membranes. ABC genes are divided into seven distinct subfamilies (ABC1, MDR/TAP, MRP, ALD, OABP, GCN20, White). This protein is a member of the ALD subfamily, which is involved in peroxisomal import of fatty acids and/or fatty acyl-CoAs in the organelle. All known peroxisomal ABC transporters are half transporters which require a partner half transporter molecule to form a functional homodimeric or heterodimeric transporter. This peroxisomal membrane protein is likely involved in the peroxisomal transport or catabolism of very long chain fatty acids. Defects in this gene have been identified as the underlying cause of adrenoleukodystrophy, an X-chromosome recessively inherited demyelinating disorder of the nervous system. [provided by RefSeq, Jul 2008] (NCBI Entrez Gene Database, 215)

Link: http://www.ncbi.nlm.nih.gov/gene/215
Set type: interacting protein
Association: protein-protein associations from low-throughput or high-throughput protein-protein interaction data
Measurement: association by data aggregation

Genes (369):
AARS1 ABCD2 ABCD3 ACLY ACOT8 ACTG1 ACTG2 ACTN1 ACTN2 ACTN3 ACTN4 ADK AFG3L2 AGPAT5 AGPS AHCY AIMP1 ALAD ALDH18A1 ALDH1L2 ALDH2 AP1B1 AP2B1 AP3B1 APEH
ARHGAP4 ARHGEF2 ARHGEF7 ATAD1 ATAD3A ATAD3C ATG7 ATL3 ATP1A1 ATP1A2 ATP1A3 ATP1A4 ATP2A1 ATP2A2 ATP2A3 ATP2B1 ATP2B2 ATP2B3 ATP2B4 ATP4A ATP5F1B ATP6V1A ATP6V1B2 ATP6V1H ATXN10
BABAM2 BAG6 BUB3 BZW2 CAMK2D CAND1 CANX CAP1 CAPN2 CAPZA1 CARD9 CARS1 CAT CCT2 CCT3 CCT5 CCT6A CCT7 CCT8 CDC37 CHI3L1 CKAP4 CLGN CLTC CNOT10
CNOT11 CNOT3 COLGALT1 COPA COPB1 COPB2 COPE COPG1 COPG2 CORO7 CPSF6 CPT1A CSDE1 CSE1L CSTF3 CTPS1 CTPS2 CUL4A CUL4B CYFIP1 CYFIP2 CYRIA CYRIB DARS1 DCTN2
DDB1 DDOST DHCR24 DHCR7 DHX15 DHX9 DLST DNAJA1 DNAJA2 DNAJC9 DNM1 DNM1L DNM2 DNM3 DOCK8 DPYSL2 DYNC1I2 DYNC1LI2 EEF1D EEF1G EEF2 EFTUD2 EIF3B EIF3D EIF3F
EIF3H EIF4A1 EIF4A2 EIF4G1 EIF4G3 ELAVL1 ELMO2 ERGIC3 ERLIN1 ERLIN2 ESYT1 ESYT2 EXOC5 FAF2 FAR1 FASN FDFT1 FKBP8 GALK1 GARS1 GART GFPT1 GFPT2 GMPS GNA12
GNA13 GNAI2 GNAI3 GNAL GNAO1 GNAS GNAT3 GRK2 GRK3 HADHA HADHB HARS1 HAT1 HEATR3 HNRNPD HNRNPH1 HNRNPM HNRNPR HSP90AA1 HSP90AA2P HSP90AA4P HSP90AB1 HSP90AB2P HSP90AB4P HSP90B1
HSPA9 HSPD1 IARS1 IDH1 IDH2 IKBIP IKBKB IKBKG ILKAP IMMT IMPDH2 IPO5 IPO7 IPO8 IPO9 ITGB2 ITPR3 KARS1 KCTD12 KHSRP KIF5A KIF5B KIF5C KLC1 KPNB1
KTN1 LANCL1 LARS1 LCP1 LMAN2 LPCAT1 LPCAT2 LRPPRC LRRC8C M6PR MAPK1 MARS1 MCM2 MCM4 MCM6 MOGS MSH2 MTA2 MYH9 MYO1E MYO1F NCAPG NCKAP1L NCSTN NDUFA12
NDUFB4 NDUFS1 NEK9 NIBAN1 NOMO1 NONO NRDC NSF NUCLEOLIN OGDH OGDHL OLA1 OPLAH OTULINL PABPC1 PABPC3 PABPC4 PAICS PCBP1 PCBP2 PDCD6IP PDHA1 PDHB PDIA6 PEX19
PEX3 PFKL PFKP PHGDH PITPNB PLAA PLIN3 PLOD1 PLS1 PLS3 POLD1 POT1 PPA2 PPP1CA PPP1CB PPP1CC PPP2CB PPP2R2A PPT1 PRKACA PRKACB PRKAG1 PRKCD PRKDC PRMT1
PRMT5 PRR4 PSMC3 PSMC4 PSMC5 PSMC6 PSMD1 PSMD11 PSMD12 PSMD13 PSMD14 PSMD2 PSMD3 PSMD6 PSMD7 PTK2B QARS RARS1 RBBP4 RNH1 RNPEP RPLP0 RPS6KA1 RPS6KA2 RPS6KA3
RPSA RRM1 SART3 SCAMP3 SCCPDH SCFD2 SCYL1 SDHA SEC23B SEC63 SERPINB8 SERPINH1 SF3A1 SFXN3 SH3BP1 SLC1A5 SLC25A12 SLC25A13 SLC25A24 SLC27A2 SLC3A2 SLC7A5 SMARCB1 SQOR SRPRA
STAT3 STXBP2 SUMO2 SUN2 SURF4 SYNCRIP TARS1 TECR TERF2 TIMM50 TMPO TNPO1 TNPO2 TPP1 TRAP1 TRIM28 TRIP13 TUBAL3 TUBB1 TUBB3 TUBB4A TUBB8 TUFM UBA1 UBA7
UBC UBE3C UQCRC2 USP15 VARS1 VCP VDAC2 VPS35 WASHC5 WDR77 XPO1 XPO4 XPO7 XPOT XRCC4 XRCC5 XRCC6 ZMPSTE24 ZWILCH
